Disease: intestinal volvulus
Species: Rattus norvegicus
Database: Rat Genome Database disease ontology annotations
Description: An intestinal obstruction characterized by abnormal rotation of the intestines.
Identifier: DOID:8445
Synonyms: familial intestinal malrotation; intestine volvulus; twist of intestine, bowel, or colon; volvulus; volvulus of midgut
Parent terms: is a intestinal obstruction; is a Torsion Abnormality; is a Digestive System Abnormalities
Evidence codes: ISO sequence orthology

Genes annotated directly (7):
- Mbd5 (methyl-CpG binding domain protein 5): ISO from ClinVar PMID:25741868
- Kcnt1 (potassium sodium-activated channel subfamily T member 1): ISO from ClinVar PMID:25741868
- Fgfr2 (fibroblast growth factor receptor 2): ISO PMID:27481450
- Efemp1 (EGF-like fibulin extracellular matrix protein 1): ISO from ClinVar PMID:28492532
- Pigq (phosphatidylinositol glycan anchor biosynthesis, class Q): ISO from ClinVar PMID:16199547
- Cftr (CF transmembrane conductance regulator): ISO from ClinVar PMID:10639207
- Aff4 (ALF transcription elongation factor 4): ISO from ClinVar PMID:25730767
